abnormal somatostatin level
Mus musculus, Mouse Genome Informatics, Mammalian Phenotype annotations of single-gene genotypes

anomaly of the blood or tissue concentration of a tetradecapeptide capable of inhibiting the release of somatotrophin by the anterior lobe of the pituitary gland and the release of insulin and gastrin from digestive system tissues

Identifier: MP:0011067
Synonyms: abnormal GHIH level; abnormal growth hormone-inhibiting hormone level; abnormal somatotrophin release-inhibiting factor level; abnormal somatotrophin release-inhibiting hormone level
Parent terms: is a abnormal hormone level

Genes whose perturbation gives this phenotype (1):
- Cort (cortistatin): Cort<tm1Ldl>/Cort<tm1Ldl> PMID:21971153
